SW 1990
Homo sapiens, Harmonizome dataset Klijn et al., Nat. Biotechnol., 2015 Cell Line Gene Expression Profiles

Set type: cell line
Association: gene-cell line associations by differential expression of gene across cell lines
Measurement: gene expression by RNA-seq

High expression (423):
C6orf47, TAP2, PRRC2A, DDX60L, TAP1, PSMB8-AS1, ATG16L1, CLIC1, ABHD16A, DONSON, TEAD4, TOGARAM2, CCDC85C, BAG6, STS, DHX16, GTF2H4, SOX7, TOGARAM1, FUT8, FUT8-AS1, ATF6B, TMEM87B, MCFD2, SETD3,
CSNK2B, ZNF185, PSMB8, TGM2, LRRC37A6P, EIF5, SAMHD1, ITPRID2, ARHGAP23, AP2B1, MAP4K4, ANO1, NELFE, GOLGA5, PBX2, NRM, EIF2AK2, ZW10, TCF20, TOP1, FKBPL, TUBB, TMEM50B, RWDD2B, ACER3,
DLST, COX7A1, HERC6, LOC100507424, TCFL5, SULF2, GART, ERI1, BORA, RCOR1, LSM2, NEMP2, ZBTB12, TLDC2, SLC45A3, DOCK9, IFI27, NECTIN3, EHMT2, SKIC2, SPAG5-AS1, NCOA6, EEF2KMT, DDX60, IFIT3,
TNFRSF6B, PSCA, HSPA1A, ITCH, PTK6, SUSD2, VARS1, EMP1, THAP4, LIPA, HSPA1B, AGPAT1, MYADM, FOXM1, STAU1, RPL36AL, SNORA40, KPNA4, FLJ23867, UPK2, TCF19, USP25, IFIT2, DYNC1H1, OSCAR,
PPP2R2A, SNORA18, TAOK1, BMAL2, ZNF211, PLCD3, NRIP1, LASP1, BLTP2, TPX2, SPON1, PSME1, TRIP10, ZNF274, RNF5, CCNQ, RTEL1-TNFRSF6B, CALR, TRIM26, CCDC6, TTLL5, ANO6, EFNB2, DYSF, S100A4,
IFIT1, PSME2, ISG15, CCNYL1, RIGI, HELZ2, CCDC112, PALS1, DHRS11, CAV1, SLC22A20P, TAF3, SAMD9, PODXL, LETM2, LRRC61, DISP2, KIAA1549L, DNAJC3, SLIRP-OT1, IFITM1, NGEF, FLOT1, SUSD5, IGFBP6,
MIR4775, ITPK1, SCFD1, GPANK1, UBE2C, INPP1, RASA1, NMB, VIPR1, NDUFA3, AURKC, CA13, FBXO27, MIR3653, DTX2, ING1, IRF9, ZNF488, ABCF1, FBXL2, MAML2, PLAUR, GJC2, SP100, CFP,
INTS6, VAMP5, ITGA10, PPP1R11, BIK, TGFBR3L, TRIP11, USP18, HECTD1, GIT1, RALGAPB, SUZ12, SAP30L-AS1, DTX3L, TCEA2, SLFN5, PARP9, LY6E, MARK3, SCAF4, ARHGAP26, SEMA3A, PRKD2, ACACA, MUC6,
VTI1B, SCAF11, SNORD125, CUL5, ALCAM, ZNF586, SEC23A, CNOT3, RNF31, BCL7C, USP28, YME1L1, SNX6, MBOAT2, PLBD1, YTHDF1, PITPNB, SCG2, ARAP3, LRRC8E, NUAK1, NUDT15, PLAAT4, STK24, ACTR3C,
ZNF544, DPYD, MX1, DNAH2, BMPR2, ATXN10, SPATS2, ACSS2, BATF2, PEAR1, CWF19L2, KCTD9, SLIT2, MYOF, OAS2, PDPK1, LOC100506499, DLG1, LOC100132240, BCR, ITSN1, SP110, HLA-G, SMURF2, UNC93B1,
DEK, CFDP1, SMC6, TAB3, CAPN12, MBOAT1, PCID2, B3GALNT2, NF1, PDLIM2, CDC42EP2, SUCLA2, SLIRP, NT5E, PTTG1IP, CARS2, LTN1, HLA-C, FLYWCH2, F3, BRPF3, SEC14L1, TRIM39, FCHSD2, FBXL3,
PKP2, KCTD14, FLII, GPR153, MROH6, ZBTB32, GLRX5, PITPNM1, C6orf62, SERPINB9, PPP2R5E, GPSM3, SAP130, PWWP2A, MGAT2, RASGRF1, LOC728975, ARPC2, LRRC37B, SORBS3, MIR3940, KLC1, RNF5P1, ZC3H12C, IPO5,
CREBBP, NCEH1, CSE1L, NAB1, CEACAM1, SIK2, IFIT5, MORC2, ITGB1BP1, SPATS2L, PLEKHG5, DIAPH1, SPRY2, HCFC1R1, FLNB-AS1, DLAT, LRRC37BP1, ACTRT3, IFIH1, PTPN12, PLCB3, EPS8L1, ATP6V1D, ZNF473, BZW1,
CD4, PARP14, PRMT5-AS1, TGFA, NF2, TACC1, OASL, ZNF773, HMGA1, C6orf136, GPD2, CYB5R2, ARID4A, MEAK7, ZNF17, PIGW, SNW1, TNFRSF10A, GALNT12, DUSP4, MSL1, CRELD2, IDS, TYMP, CLIP4,
SIRPB2, PDE2A, AHNAK2, STAG1, KCNMB3, DNAH3, SACK1D, SNORC, MYEOV, NOMO2, STEAP2, NSRP1, COTL1, MX2, SNHG32, GPR180, CAV2, PARP4, TLK2, HCP5, GOSR1, CLBA1, PHACTR2, PCNX4, ZNF584,
ADGRG4, MRPL39, RIOX1, AREL1, ANXA3, ZNF628, TNS4, AKT1, UTP6, RASAL2, NFKBIL1, MPRIP, SOCS5, ACOT9, CSTB, LOC100506476, ACOX2, SEPHS1, FEZ2, TEX30, THAP11, IFI6, SETD2, ELMO2, OAS3,
CXADR, ZNF772, SYTL4, RBM17, ZNF530, NEK7, MDK, OAS1, TFPT, TRIM25, IL15RA, TOB2, LGALS9, CDCA2, LDLR, MIR762, WIPF2, TTC21B, NEMF, CUL4A, ATP6V1G2-DDX39B, ERO1A, AP1S3

Low expression (863):
LOC286437, AMT, STK11IP, LOC440434, VPS13A, PEBP1, LOC100507462, SNHG29, SLC25A18, CIRBP-AS1, LOC100133039, UBQLN1, LOC100289098, INTS6-AS1, TMEM161B-DT, TSSK3, ZFAND5, STARD7-AS1, NRG4, AGBL3, LEAP2, LOC100293704, DNALI1, ELMOD2, NOXRED1,
CRIPAK, TAF1A-AS1, MIR4720, SNORD49B, MUSTN1, PABIR1, RAB41, AKNA, AMY2B, RTCA-AS1, WDR73, AOC3, LOC100131564, BBIP1, DCAF4L1, ZNF169, STAB2, LOC390806, TMEM44-AS1, MBD1, ZNF397, TMEM222, TMEM254-AS1, CDKL3, ZSWIM7,
COX20, LDHAL6A, SRP14-DT, SMIM5, APBB3, R3HCC1L, FOXP3, GJA9, ABHD17B, FLJ38717, LOC100506922, SNORA1, TBC1D3, RNPC3, BNIP3, CBX3P2, MIR4743, LOC100506473, OGFOD2, C6orf163, CCDC183, LINC00174, LOC100288842, SPATA25, LINC01061,
KRT10, VPS13A-AS1, ACAD10, PHKG1, MIR4737, CYP2R1, STAC3, CFAP44, ZBTB34, SCARNA16, CXXC1, RAD51-AS1, MED18, LOC100652972, SCAND2P, GATD1, LOC646471, LOC644961, ZNF271P, CRADD, RNF34, ZNF76, ASIC3, LOC100132352, CFAP70,
MXI1, C12orf76, MIR324, SEPSECS, HERC2P2, SELENOK, GHRL, YBEY, FPGT, DMAC2, CEP83-DT, HDAC8, INE1, GDF9, MSI2, GCNT7, SCARNA27, SAMD13, SMG5, TSC1, NLRC4, DCAF13P3, GHRLOS, HINFP, MOB2,
ARFIP2, MIR4461, CCDC66, TMEM234, LOC100130548, MIR1254-1, COXFA4L2, HNRNPU, TEN1-CDK3, ZNF407-AS1, LOC100128653, PARGP1, NXT2, LOC100287497, VPS26C, UVSSA, ZNF576, ZNF224, LRRC27, FTH1P3, DENND6A, ATE1OSP, BTBD9, FBXL22, CTAGE7P,
IQCC, ZNF718, ZNF407, BBS4, ALG13, PPCDC, SPDYE1, INCA1, FOXO4, C6orf52, DAPK2, LOC100505951, NIPBL, MIR4263, LINC01134, LOC653712, DRC3, TMEM203, GABPB1-AS1, CALML4, GNMT, SMAD2, EVL, CCDC39, LOC100379224,
KIAA1328, WASH3P, FAAP24, HARS2, UBXN11, PSAT1, DEPDC4, RASGRP1, SMG9, GRIK5, BCDIN3D-AS1, FAM219B, BCDIN3D, RNA28S5, ETFBKMT, TEN1, TMEM254, PIAS2, ZBTB40, LOC100130428, MBD6, TMC2, ATG16L2, KCNAB3, C18ORF21,
LOC100507670, SETD4, MSS51, ISCA1, UBL7, FLJ37035, ZDHHC24, TRIM66, MEIOB, CIAO3, LOC729737, HEMK1, UBL3, RERE, LOC100507564, DPM2, SMIM20, MARCHF6, STX18-AS1, TEX9, C1orf162, APOOL, TBC1D15, SDCBP2-AS1, MST1,
KAT5, DMAP1, CELF6, TCEANC2, ZNF706, DNAJB2, GRIN3B, EIF4EBP3, MPPE1, DTNBP1, FPGT-TNNI3K, UCK1, SLC25A14, LRRC69, LOC100289092, TRIM52, PPP1R2B, TEX14, NSUN5P1, PGAM2, ARRDC3-AS1, ERCC6L2-AS1, SSNA1, ZNF24, PDCD4-AS1,
TSACC, TXNL1, FUNDC2, SNORD50A, CCDC17, SPRING1, LINC00265, MYH3, CATSPERE, NADK, PPIEL, NRIP2, ZFYVE27, C21orf58, ITGAE, ULK1, ZNF18, MIR4712, PPIE, ING4, SRP14, PSTK, ID2-AS1, ATP6V1G1, KIZ,
LOC441124, TUBGCP5, OAZ2, ZNF638-IT1, PHPT1, SMC5-DT, LOC100653247, NR2C1, DIPK1A, BRME1, TRIM17, POLI, TMEM220, HNRNPA0, CCNL2, YEATS4, LGALS4, THUMPD3-AS1, LINC01431, VPS33B, DPH6-DT, MGC72080, CRYGS, PTAR1, CFAP53,
HDDC2, SYCE2, APOL4, SNORD1C, CDK5RAP3, LOC401320, MYADML2, STOML1, FAM156A, PRDM15, SURF6, UXT-AS1, MIR600HG, FAM53C, SPHK2, LSMEM1, PRO0611, CTDP1, TMEM198B, TRMT44, KDM6B, SNORA7A, C15orf40, RBM20, LOC100508329,
SLC10A5, PLCB1, LOC644794, SNORD49A, MST1P2, VWA5A, ACOX3, LOC100129215, MASP2, TRAPPC14, SAXO6, C1orf159, GPC2, NFYC-AS1, LOC338667, MIR1279, MIGA2, SNORA60, FTCD, ZBED5, RSRP1, ZNF79, TSR2, WDR45, LMOD1,
FXN, RPL23AP64, LOC389247, MIR3153, LINC00235, LOC100129033, MT-TL2, PCP2, PVRIG, OGT, CLK3, B3GAT3, SNHG9, SLC25A53, LOC100507250, DHDH, ATP6V0B, ZDHHC23, LINC00652, TFDP2, DNAJC7, C9orf85, PDCL, NSUN5P2, ARHGAP33,
IER3IP1, KDM4A-AS1, TFR2, SNORA17A, CCDC126, ROCK1, MRPL54, BSDC1, AHSA2P, COX7A2, LOC644656, DNAH10, VHL, CROCCP3, LOC728715, RNF220, KATNAL2, UBE2Q2P1, ALAD, MEGF11, LYRM4, HSD17B6, DDX51, MATCAP1, MIR637,
ISCU, PARP16, HEXD, RPL32P3, LINC01089, NME9, OGFOD3, SPEN-AS1, C9orf40, DCDC2B, DNAJC9-AS1, HDHD2, TTLL3, URM1, ARID3A, SMPD5, LOC401127, DCTN2, NEIL1, MGC16142, SLC25A38, COL11A2, ATPAF2, GP1BA, LOC100132731,
PRELID3A, GABPB1-IT1, AK9, MED31, WDR19, IP6K2, LDB1, SGTA, S100PBP, VWA5B2, ZNF236, TMEM183A, RETREG1, EIF2B1, PTCH2, ACTMAP, INKA2, ANAPC2, ZFR2, TIMM10B, MALAT1, NAT9, GPT, ACP5, FAM227A,
PNPLA7, SNX11, DNAH12, WWC3, LOC283038, WDR91, DHFR2, ENGASE, EID3, PILRB, PLEKHG4, LINC01144, LRRC23, CYB5D2, BRICD5, UBAP1, LMNTD2, CCDC152, LINC00910, BORCS7, MTMR10, LINC00921, LINC01004, ZBTB5, KRT10-AS1,
SCARNA17, MIR1914, ARB2A, FLCN, TLCD4-RWDD3, FBXL8, WASH2P, GPRASP1, FBXL15, STEEP1, SCOC, TMEM218, CCDC32, SNORD24, BCKDHA, DOLPP1, PSAP, CDK3, TBC1D32, NICN1, MTFR1L, SNORA13, STPG3-AS1, SNAPC4, SNORD58C,
SLC37A4, GOLGA6L5P, GATB, PIGL, OVGP1, HSPB6, TBR1, HMGCL, PRPH, TAS2R5, LOC100129917, ZNF692, ZNF691, GATC, SPPL2A, MT-TS2, ZBTB48, TMEM150C, FREY1, PCGF3, LRRC14, EME2, NDUFS6, SNRNP35, MIR93,
TATDN2, SS18, PAN2, UPF3B, C1orf52, MAN1B1, ERMAP, BLOC1S6, FAN1, DTWD1, ZNF396, LOC100128288, VPS18, SNORA75, CSAD, OXSM, GDPD1, LOC100130172, C18orf32, ADAM1A, ZNF81, ZNF182, LYSMD4, UMAD1, BORCS7-ASMT,
CCDC14, EPB41L4A-AS1, HESX1, SRSF9, RNF44, ULK3, ETFDH, HIP1R, EZH1, MIR4517, FAM227B, VPS25, GPATCH3, ZMYM6, GIGYF1, SERINC4, PDE5A, FECH, TMEM38B, FEM1A, LOC145837, CENPP, SLC16A4, DMXL1, GTF2A2,
CCDC183-AS1, MEIOC, IRGQ, RDH5, SLC25A45, SNORA5B, ERMARD, ANKRA2, UXT, SLC25A26, FAM184A, DNHD1, SOX12, CTIF, CAPN3, FNIP1, LOC155060, LOC283588, LOC401068, ERICH6, RPL17-C18orf32, CBR4, GTF3C5, MAPRE3, RPA2,
ATG4C, MIR4746, ZNF589, HSDL2-AS1, SNORA16A, PHACTR1, SEMA6A, DDC, IL18BP, MUC12, MFAP4, SLC35B3, ACACB, MED9, SLFNL1, SNORA65, PIK3C3, POP5, ACP4, ODF2, TTLL7, NDUFB4, MYL5, MARCHF1, KAT2A,
ARHGEF39, RNF43, PGS1, SLC67A1, TMEM175, SELENOH, PIDD1, LOC100507460, LOC692247, FIG4, RN7SL1, DDX5, MRPS27, SNORD87, BMS1P4, LINC00471, LRRIQ3, YTHDC2, TMA7, MAP3K10, COX6A1, RBM3, INTS3, BRWD1, NARS1,
CAMTA2, KMT5C, FAM174C, SPRN, KCNIP2, FBXO10, GARIN1A, ELP2, SLC35A4, UQCC6, TBC1D13, NAIP, TRAF2, PAXX, WDR97, DHFR, KLHL27, ATG10, FAM184B, SNORD103B, NSUN4, RCCD1, ZNF337, SEC31B, KDM5C,
SUGP2, ADCY5, C16orf86, CDK10, SIRT4, CHIC1, CROCCP2, TNKS2-DT, DNAI4, SH3BGR, TMOD1, ZNRD2-DT, SDHAF1, TRIM32, MUTYH, PGBD4, KDM4A, MUL1, AMPD1, RPL36A-HNRNPH2, CRNDE, ZDHHC12, DNM3, SLC26A6, LDHB,
BRD9, SMIM7, EFCAB7, SLC25A41, CCDC107, CHTOP, ZSCAN2, ATP7A, HMG20A, AIFM1, NREP, WDR48, WDR11, RBM5-AS1, SCNN1D, DISP1, FBXL19-AS1, TMEM50A, CHMP6, ASB14, PDCD4, PITPNA-AS1, MICU1, ZSWIM8-AS1, CHST5,
ZC3H10, MRPL23, TIMM13, ZDHHC17, AVIL, ANKRD36, BLOC1S2, RBFA, ASB6, TMEM268, ZNF767P, MTX3, USP20, LYG1, EXOC3, ANAPC5, TMUB2, CPAP, POLN, ACAP1, SYNC, ZSWIM8, LOC100287896, PSMA3-AS1, ERI3,
LOC100506282, DUSP22, TP53TG1, AIRIM, BRD8, LYG2, LINC00115, EDC3, ZNF876P, MBD3, SNORD103A, THOC1, ALG14, THOC2, G6PC3, PRPS1, SNHG12, PYGO2, NR2C2, LOC100289230, ZNF226, OTUD3, TPCN1, HSF4, GAA,
ZNF155, TBC1D20, ACAD8, TARS3, TRIP4, PMS2P1, MYSM1, LRRC24, TMEM250, LINC00926, LRIG1, COL5A1, SLC26A4, FLJ37201, IK, LOC646903, TRMU, PKD2L2, NCDN, DDX12P, RUNDC3B, EFCAB12, FAM193B, TESK2, SNORA61,
CFAP157, ZER1, SNORD43, SNIP1, YJU2B, TEKTIP1, TDG, C12orf43, NMNAT1, NRSN2-AS1, LINC01347, GALK1, ACTR8, FAM87B, SFSWAP, NDUFB8, SNORD98, RFTN2, PGGHG, TXNL4A, SLC66A1, MATN1, HNRNPH2, CC2D2B, GNRH2,
FAABTP, FLJ41757, PPCS, CC2D1B, LOC732360, TFAP2E, GKAP1, TRUB2, TMEM69, LOC646719, SLC26A11, GUSBP1, LOC100506548, CCER2, MTERF2, GCGR, PNISR, AKT2, LINC00963, OIP5, ZNF770, CCDC12, BORCS6, KCNIP4, GNAT2,
AUH, EP400P1, IFT88, SMAD7, LOC100507520, CMTM1, NMRAL1, SMPDL3A, CATSPER3, MRPL20, DENR, DPH6, ZFAND2B
